# RUVBL1 (RuvB like AAA ATPase 1)

Organism: Homo sapiens
Source: TransmiR v3, ChIP-seq

Level 1: binding at a predicted promoter (7):
hsa-mir-12136, hsa-mir-3198-2, hsa-mir-4444-1, hsa-mir-4503, hsa-mir-548aw, hsa-mir-632, hsa-mir-6866

Level 2: binding at a promoter supported by high-throughput data (9):
hsa-mir-1273c, hsa-mir-1281, hsa-mir-30c-1, hsa-mir-30e, hsa-mir-3157, hsa-mir-3651, hsa-mir-4485, hsa-mir-6501, hsa-mir-6832
